# positive regulation of tumor necrosis factor-mediated signaling pathway

Organism: Sus scrofa
Source: Gene Ontology annotations
Aspect: biological process
Evidence codes: IBA biological aspect of ancestor; IEA electronic annotation

Any process that activates or increases the frequency, rate or extent of tumor necrosis factor-mediated signaling pathway.

Genes annotated directly (2):
- TRIM32 (tripartite motif containing 32): involved in, IBA
- CPNE1 (copine 1): involved in, IBA; IEA

Genes annotated directly: involved in, IEA (7):
- ADAM10 (ADAM metallopeptidase domain 10)
- ADAM17 (ADAM metallopeptidase domain 17)
- LAPTM5 (lysosomal protein transmembrane 5)
- MMP8 (matrix metallopeptidase 8)
- RIPK1 (receptor interacting serine/threonine kinase 1)
- TRAF2 (TNF receptor associated factor 2)
- UBE2K (ubiquitin conjugating enzyme E2 K)

Identifier: GO:1903265
Synonyms: positive regulation of tumor necrosis factor-mediated signalling pathway; up regulation of tumor necrosis factor-mediated signaling pathway; up regulation of tumor necrosis factor-mediated signalling pathway; up-regulation of tumor necrosis factor-mediated signaling pathway; up-regulation of tumor necrosis factor-mediated signalling pathway; upregulation of tumor necrosis factor-mediated signaling pathway
Parent terms: is a positive regulation of cytokine-mediated signaling pathway; is a regulation of tumor necrosis factor-mediated signaling pathway
Regulates: positively regulates tumor necrosis factor-mediated signaling pathway
